GO term: polyamine catabolic process
Species: Saccharomyces cerevisiae S288C
Database: Gene Ontology annotations
Description: The chemical reactions and pathways resulting in the breakdown of polyamines, any organic compound containing two or more amino groups.
Identifier: GO:0006598
Synonyms: polyamine breakdown; polyamine catabolism; polyamine degradation
Parent terms: is a polyamine metabolic process; is a biogenic amine catabolic process
Child terms with annotated genes: spermine catabolic process (1)
Aspect: biological process
Evidence codes: IBA biological aspect of ancestor; IMP mutant phenotype

Genes annotated directly (2):
- ALD3 (aldehyde dehydrogenase (NAD(+)) ALD3): involved in, IMP PMID:12586697; IBA
- ALD2 (aldehyde dehydrogenase (NAD(+)) ALD2): involved in, IMP PMID:12586697; IBA

Further genes annotated to more specific terms (1):
- FMS1 (polyamine oxidase)
